positive regulation of transcription by RNA polymerase I (GO:0045943)
Mus musculus, miEAA, GO Annotations indirect mature

microRNAs (72):
- mmu-let-7b-5p
- mmu-miR-10a-5p
- mmu-miR-10b-5p
- mmu-miR-1195
- mmu-miR-1199-5p
- mmu-miR-124-3p
- mmu-miR-1251-5p
- mmu-miR-136-5p
- mmu-miR-15a-5p
- mmu-miR-17-5p
- mmu-miR-181a-5p
- mmu-miR-1903
- mmu-miR-1933-3p
- mmu-miR-1946a
- mmu-miR-1955-5p
- mmu-miR-19b-3p
- mmu-miR-207
- mmu-miR-210-3p
- mmu-miR-217-5p
- mmu-miR-223-3p
- mmu-miR-26a-5p
- mmu-miR-298-5p
- mmu-miR-3065-5p
- mmu-miR-3082-5p
- mmu-miR-3089-5p
- mmu-miR-3102-5p
- mmu-miR-323-5p
- mmu-miR-329-3p
- mmu-miR-339-5p
- mmu-miR-342-3p
- mmu-miR-344f-3p
- mmu-miR-344g-3p
- mmu-miR-3473c
- mmu-miR-3473d
- mmu-miR-362-3p
- mmu-miR-377-3p
- mmu-miR-378a-3p
- mmu-miR-384-3p
- mmu-miR-425-5p
- mmu-miR-431-5p
- mmu-miR-466d-5p
- mmu-miR-466h-5p
- mmu-miR-466i-5p
- mmu-miR-466j
- mmu-miR-466k
- mmu-miR-466l-5p
- mmu-miR-466m-5p
- mmu-miR-466n-5p
- mmu-miR-466q
- mmu-miR-484
- mmu-miR-5101
- mmu-miR-5119
- mmu-miR-541-5p
- mmu-miR-543-3p
- mmu-miR-546
- mmu-miR-665-3p
- mmu-miR-669b-5p
- mmu-miR-669e-5p
- mmu-miR-669h-3p
- mmu-miR-669k-3p
- mmu-miR-669m-5p
- mmu-miR-674-5p
- mmu-miR-692
- mmu-miR-706
- mmu-miR-709
- mmu-miR-743a-3p
- mmu-miR-743b-3p
- mmu-miR-804
- mmu-miR-876-5p
- mmu-miR-881-3p
- mmu-miR-9-5p
- mmu-miR-99a-5p
